# Nab1 (Ngfi-A binding protein 1)

Organism: Mus musculus
Source: TFLink, small-scale evidence

Targets (4):
- Egr1 (early growth response 1): inferred by curator [TRRUST]; PMID 7624335, 29087512
- Egr2 (early growth response 2): inferred by curator [TRRUST]; PMID 7624335, 29087512
- Ifngr1 (interferon gamma receptor 1): inferred by curator [TRRUST]; PMID 29087512, 23935197
- Lhb (luteinizing hormone beta): inferred by curator [TRRUST]; PMID 10319325, 29087512
